Organism: Homo sapiens
Source: GenCC gene-disease validity submissions

Genes (1):
- NOTCH2 (notch receptor 2): definitive (autosomal dominant, ClinGen) PMID:20299358 PMID:21378985; strong (autosomal dominant, Labcorp Genetics (formerly Invitae)) PMID:11171333 PMID:19445024; supportive (autosomal dominant, Orphanet) PMID:21378985; definitive (autosomal dominant, G2P) PMID:21378985 PMID:21378989; 1 more

Disease: acroosteolysis dominant type
Identifier: MONDO:0007057
